Organism: Arabidopsis thaliana
Source: Gene Ontology annotations
Aspect: cellular component
Evidence codes: IBA biological aspect of ancestor; IDA direct assay

Genes annotated directly (7):
- VPS41 (vacuolar protein sorting 41): part of, IDA PMID:29463724; IBA
- ATVPS33 (Sec1/munc18-like (SM) proteins superfamily): part of, IDA PMID:29463724
- VPS11 (vacuolar protein sorting 11): part of, IDA PMID:29463724; IBA
- VCL1 (vacuoleless1 (VCL1)): part of, IDA PMID:29463724; IBA
- EMB2754 (Vacuolar sorting protein 39): part of, IDA PMID:29463724; IBA
- VAMP713 (vesicle-associated membrane protein 713): part of, IDA PMID:29463724
- AT1G12470 (zinc ion binding protein): part of, IDA PMID:29463724; IBA

GO term: HOPS complex
A multimeric protein complex that associates with the vacuolar membrane, late endosomal (multivesicular body) and lysosomal membranes. HOPS is a tethering complex involved in vesicle fusion.
Identifier: GO:0030897
Parent terms: is a membrane protein complex; is a vesicle tethering complex
